positive regulation of glial cell-derived neurotrophic factor production
Gallus gallus, Gene Ontology annotations

Any process that activates or increases the frequency, rate or extent of glial cell-derived neurotrophic factor production.

Identifier: GO:1900168
Synonyms: positive regulation of GDNF production
Parent terms: is a positive regulation of cytokine production; is a regulation of glial cell-derived neurotrophic factor production
Regulates: positively regulates glial cell-derived neurotrophic factor production
Aspect: biological process
Evidence codes: IEA electronic annotation

Genes annotated directly (2):
- DRD2 (dopamine receptor D2): involved in, IEA
- SORL1 (sortilin related receptor 1): involved in, IEA
